NEK7
Homo sapiens, Enrichr library BioPlex 2017

Set type: proteins that physically interact with the named protein or belong to its complex
Resource: http://bioplex.hms.harvard.edu/

Genes (14):
- DPH3 (diphthamide biosynthesis 3)
- GPR107 (G protein-coupled receptor 107)
- IL13RA2 (interleukin 13 receptor subunit alpha 2)
- LAMP3 (lysosome associated membrane protein 3)
- LLGL2 (LLGL scribble cell polarity complex component 2)
- NEK6 (NIMA related kinase 6)
- P4HA2 (prolyl 4-hydroxylase subunit alpha 2)
- PCDHGB1 (protocadherin gamma subfamily B, 1)
- SLC39A9 (solute carrier family 39 member 9)
- TNF (tumor necrosis factor)
- ZNF214 (zinc finger protein 214)
- ZNF331 (zinc finger protein 331)
- ZNF556 (zinc finger protein 556)
- ZNF669 (zinc finger protein 669)
